BRCA1-B complex
Caenorhabditis elegans, Gene Ontology annotations

A protein complex that contains the BRCA1-BARD1 heterodimer, BACH1 and TopBP1, and binds to DNA during S phase at DNA damage sites.

Identifier: GO:0070532
Parent terms: is a nuclear protein-containing complex
Aspect: cellular component
Evidence codes: IBA biological aspect of ancestor

Genes annotated directly (2):
- brd-1 (BRCA1-associated RING domain protein 1): part of, IBA
- F40G9.17 (26S proteasome non-ATPase regulatory subunit 10): part of, IBA
